# Ischemia

Organism: Homo sapiens
Source: Harmonizome dataset DisGeNET Gene-Phenotype Associations
Set type: phenotype
Association: gene-phenotype associations curated from genetic association studies
Measurement: genetic association by data aggregation from genome-wide association and other genetic association studies

A hypoperfusion of the BLOOD through an organ or tissue caused by a PATHOLOGIC CONSTRICTION or obstruction of its BLOOD VESSELS, or an absence of BLOOD CIRCULATION. (Experimental Factor Ontology, EFO_0000556)

Genes (103):
- ABAT (4-aminobutyrate aminotransferase)
- ACTA2 (actin alpha 2, smooth muscle)
- ADM (adrenomedullin)
- ADNP (activity dependent neuroprotector homeobox)
- ADORA1 (adenosine A1 receptor)
- ADORA2A (adenosine A2a receptor)
- ADORA3 (adenosine A3 receptor)
- AGTR2 (angiotensin II receptor type 2)
- AKR1B1 (aldo-keto reductase family 1 member B)
- AKT2 (AKT serine/threonine kinase 2)
- ANGPT2 (angiopoietin 2)
- ANXA1 (annexin A1)
- ANXA5 (annexin A5)
- APOE (apolipoprotein E)
- ARID1B (AT-rich interaction domain 1B)
- ASIC1 (acid sensing ion channel subunit 1)
- ATG5 (autophagy related 5)
- AVP (arginine vasopressin)
- BAX (BCL2 associated X, apoptosis regulator)
- BCL2 (BCL2 apoptosis regulator)
- BCL2L1 (BCL2 like 1)
- BECN1 (beclin 1)
- CALCA (calcitonin related polypeptide alpha)
- CCL2 (C-C motif chemokine ligand 2)
- CCL3 (C-C motif chemokine ligand 3)
- CD47 (CD47 molecule)
- CD68 (CD68 molecule)
- CKM (creatine kinase, M-type)
- CP (ceruloplasmin)
- CRHR2 (corticotropin releasing hormone receptor 2)
- CRP (C-reactive protein)
- CX3CL1 (C-X3-C motif chemokine ligand 1)
- CXCL12 (C-X-C motif chemokine ligand 12)
- CXCR3 (C-X-C motif chemokine receptor 3)
- CYCS (cytochrome c, somatic)
- CYP2E1 (cytochrome P450 family 2 subfamily E member 1)
- EDN1 (endothelin 1)
- EGR1 (early growth response 1)
- ENTPD1 (ectonucleoside triphosphate diphosphohydrolase 1)
- EPO (erythropoietin)
- GJA1 (gap junction protein alpha 1)
- GJB2 (gap junction protein beta 2)
- GPT (glutamic--pyruvic transaminase)
- HBEGF (heparin binding EGF like growth factor)
- HIF1A (hypoxia inducible factor 1 subunit alpha)
- HMGB1 (high mobility group box 1)
- HMOX1 (heme oxygenase 1)
- HSPA4 (heat shock protein family A (Hsp70) member 4)
- HTR1B (5-hydroxytryptamine receptor 1B)
- IL10 (interleukin 10)
- IL18 (interleukin 18)
- IL6 (interleukin 6)
- ITGAV (integrin subunit alpha V)
- KCNK2 (potassium two pore domain channel subfamily K member 2)
- KLK1 (kallikrein 1)
- LGMN (legumain)
- LIPC (lipase C, hepatic type)
- LONP1 (lon peptidase 1, mitochondrial)
- MAP1LC3A (microtubule associated protein 1 light chain 3 alpha)
- MAPK9 (mitogen-activated protein kinase 9)
- MFGE8 (milk fat globule EGF and factor V/VIII domain containing)
- MMP14 (matrix metallopeptidase 14)
- MMP2 (matrix metallopeptidase 2)
- MMP9 (matrix metallopeptidase 9)
- MPO (myeloperoxidase)
- MUC13 (mucin 13, cell surface associated)
- MUC2 (mucin 2, oligomeric mucus/gel-forming)
- NDUFB2 (NADH:ubiquinone oxidoreductase subunit B2)
- NGFR (nerve growth factor receptor)
- NOS1 (nitric oxide synthase 1)
- NOS3 (nitric oxide synthase 3)
- OXT (oxytocin/neurophysin I prepropeptide)
- PCNA (proliferating cell nuclear antigen)
- PLAT (plasminogen activator, tissue type)
- PLAU (plasminogen activator, urokinase)
- PON1 (paraoxonase 1)
- PON2 (paraoxonase 2)
- PPARG (peroxisome proliferator activated receptor gamma)
- PRKCA (protein kinase C alpha)
- PTGES (prostaglandin E synthase)
- PTGS2 (prostaglandin-endoperoxide synthase 2)
- PTK2 (protein tyrosine kinase 2)
- REN (renin)
- S100A4 (S100 calcium binding protein A4)
- S100B (S100 calcium binding protein B)
- SCN5A (sodium voltage-gated channel alpha subunit 5)
- SELE (selectin E)
- SELL (selectin L)
- SERPINH1 (serpin family H member 1)
- SF1 (splicing factor 1)
- SLC29A4 (solute carrier family 29 member 4)
- SLC8A1 (solute carrier family 8 member A1)
- SLC9A1 (solute carrier family 9 member A1)
- SOD1 (superoxide dismutase 1)
- SOD2 (superoxide dismutase 2)
- SP1 (Sp1 transcription factor)
- SST (somatostatin)
- STAT3 (signal transducer and activator of transcription 3)
- THBD (thrombomodulin)
- THBS1 (thrombospondin 1)
- TNFRSF1A (TNF receptor superfamily member 1A)
- TP53 (tumor protein p53)
- XDH (xanthine dehydrogenase)

Link: https://www.disgenet.org/browser/0/1/0/C0022116
